mmu-miR-3074-1-3p
Mus musculus, Enrichr library miRTarBase 2017

Set type: experimentally supported targets of a microRNA
Resource: http://mirtarbase.mbc.nctu.edu.tw/

Genes (17):
- Cdc37l1 (cell division cycle 37-like 1)
- Exosc1 (exosome component 1)
- Nbeal1 (neurobeachin like 1)
- Dnmt3a (DNA methyltransferase 3A)
- Camta1 (calmodulin binding transcription activator 1)
- Fndc1 (fibronectin type III domain containing 1)
- HLA-A
- Marchf2 (membrane associated ring-CH-type finger 2)
- Golt1a (golgi transport 1A)
- Slc5a3 (solute carrier family 5 (inositol transporters), member 3)
- Ttc14 (tetratricopeptide repeat domain 14)
- Kcnk6 (potassium inwardly-rectifying channel, subfamily K, member 6)
- Brix1 (BRX1, biogenesis of ribosomes)
- Cd47 (CD47 antigen (Rh-related antigen, integrin-associated signal transducer))
- Mcc (mutated in colorectal cancers)
- Cbx4 (chromobox 4)
- Ythdc2 (YTH domain containing 2)
